Organism: Xenopus laevis
Source: Alliance of Genome Resources disease annotations
Evidence codes: IEA electronic annotation

Associated genes (2):
- pgbd5.L (piggyBac transposable element derived 5 L homeolog): implicated via orthology, IEA based on PGBD5 (Hsa)
- pgbd5.S (piggyBac transposable element derived 5 S homeolog): implicated via orthology, IEA based on PGBD5 (Hsa)

Disease: neurodevelopmental disorder with seizures, hypotonia, and variable spasticity
An autosomal recessive intellectual developmental disorder characterized by global developmental delay with limited or no speech, intellectual disability, ataxia-dystonia, and epilepsy that has material basis in homozygous mutation in the PGBD5 gene on chromosome 1q42.
Identifier: DOID:0070696
Synonyms: NEDSHS
Parent terms: is a autosomal recessive intellectual developmental disorder; is a epilepsy; is a Muscle Hypotonia; is a Muscle Spasticity
